Transcription factor: ZNF385C (zinc finger protein 385C)
Species: Homo sapiens
Database: ChEA3 tissue library, hematopoietic
Content: genes co-expressed with the factor in samples of this tissue

Co-expressed genes (300):
SSTR2 ZBTB8B MOBP DRAXIN PLPP2 NPFFR1 RIMS2 ZNF382 PTPN3 ZNF713 PDE4C NR1I3 ZNF568 C8orf34 ZNF554 CA5A RBM22P2 TLCD2 KCNH6 CFAP221 HAMP CYP4F8 MRLN SULT2A1 CHST6
GGT6 SPIRE2 ZNF843 ETFBKMT FBLIM1 MOGAT3 HAP1 CFAP74 DACT3 SCRG1 MRPS17P1 TSPAN10 P2RX5-TAX1BP3 RNF207 FITM2 RERG TCF23 CYP3A43 TACC2 AACS OPRD1 SYNPO2L USHBP1 DENND2A CTRC
FBXO48 TRIM73 VSTM4 ERBB2 TFAP4 STMND1 FBXO27 GPR83 BCAS4 KIF6 ACBD7 PLA2G4C SLC1A6 CHST9 AGMAT CA6 ZNF774 ADAM29 MYO15A RAB36 TSLIG3C ZFR2 C3orf70 CATSPERG KCTD19
AP4S1 DISP2 ZNF793 ELMOD3 C4BPB ZNF716 SLC14A2 SCN3B MGAT4C TRIM16L SYT5 MYH7B ZBTB8A CFAP251 ZNF519 DSG3 PKD1L2 GHR WTIP CYP2B7P SLC28A2 ONECUT3 BMPR1A SCD5 SLC29A4
DENND2C HES2 ATCAY AC016712.1 RP11-286N22.8 OPA3 RP11-617J18.1 RFTN2 TIPE3 TNIP3 SAG EXD1 KIR3DX1 MALL OAZ3 PDE6A ST8SIA1 GEMIN6 SH2D3A SLC1A2 PRKN PCDHB1 PRR27 TERB1 FAM221A
ARPIN MOCS3 KCNK3 CYP2B6 ANKS1B BNIP3P37 IGHVII-30-43 DOCK8-AS1 SLC51A SLC35E3 HSD17B2 CCL16 IZUMO2 ADAMTS4 TMEM130 ABCB5 ZNF556 C2orf92 ASGR1 GALR1 YWHAQP5 PDP2 MARVELD3 DNAL1 MAPK13
GTF2IRD2 PCDHA4 AL354828.1 SLC52A1 SAMD5 NANOG GRM6 SEC14L6 ARHGEF4 COLEC12 DNAH7 FER1L4 ZNF283 PIGR IQANK1 MAS1 KIAA2012 FAM227A PSPN CACNA1A MPLKIP MDS2 FAM3A RP11-111M22.2 HELB
ADGRF1 GLB1L3 HMGB1P39 KCNJ5 SOX13 HCAR1 LINC03042 ADAMTSL3 CCR4 AC073065.3 KLB DMC1 ANKS4B RAD51D MAST1 TYRO3 GTF2IRD1 ASPA C5AR2 CTB-159G17.3 PCDHA9 PGBD5 SLC4A8 SCIN LGI1
ATP6V0D2 TNFRSF9 TMEM134 KCNJ6 MPV17L RP11-597G23.1 SLC26A11 RP1-296G17.3 ASB18 ACOXL PROSER3 CDKL5 PAK3 ZFP14 ITIH5 TEX9 GALNT16 ADAMTS16 GPR157 RP11-307A17.2 INTU STRA6 ADCY2 RPLP0P2 ZNF483
CYP3A5 CTD-2547L16.3 A1BG IYD HTN1 C6orf132 CPT1C PPP5D1P ODAPH AC110926.4 KCNE4 LRRC74B POPDC1 NUGGC MAGI2 TMEM192 MIPOL1 SLC47A1 LGSN CTD-2245F17.3 BNIP3P28 CELA2A ACOT11 ZNF969P LASP1NB
AC156455.2 RPP14 PRSS27 C4orf36 TMEM68 FAM9C FGF13 RP11-566K19.12 PCDHA10 FLT3LG CLCN2 RP11-58E21.1 TSHZ2 EML1 RP11-382D8.5 PIGP PATE4 UGGT2 BEND2 FBXW10 RP11-44D5.1 FUT2 ZNF383 GIPR DFFB
RP11-15G8.1 LYPD5 CFAP92 ASRGL1 CCDC40 FRMPD1 RPAP2 AC025335.1 MS4A10 MYH11 HSPA4L SHISA9 ECHDC2 GREB1 GTF2IP7 PLXNA3 CCDC30 GSDMB TMEM266 SLC25A16 PTK6 RP11-455G16.1 SYP OLA1P3 CORIN
